# T Cell Kidney Human

Organism: Homo sapiens
Source: Enrichr library CellMarker 2024
Set type: marker genes of a cell type
Resource: http://bio-bigdata.hrbmu.edu.cn/CellMarker/

Genes (20):
- CD3D (CD3 delta subunit of T-cell receptor complex)
- CD69 (CD69 molecule)
- CD5 (CD5 molecule)
- TNFRSF18 (TNF receptor superfamily member 18)
- TNFRSF4 (TNF receptor superfamily member 4)
- CD8A (CD8 subunit alpha)
- IL2RA (interleukin 2 receptor subunit alpha)
- NKG7 (natural killer cell granule protein 7)
- CD177 (CD177 molecule)
- ICOS (inducible T cell costimulator)
- TNFRSF9 (TNF receptor superfamily member 9)
- IL7R (interleukin 7 receptor)
- MAGEH1 (MAGE family member H1)
- PTPRC (protein tyrosine phosphatase receptor type C)
- CD3E (CD3 epsilon subunit of T-cell receptor complex)
- CD2 (CD2 molecule)
- CTLA4 (cytotoxic T-lymphocyte associated protein 4)
- CCR8 (C-C motif chemokine receptor 8)
- FOXP3 (forkhead box P3)
- CD28 (CD28 molecule)
